microRNA set: regulation of peptidyl-tyrosine phosphorylation
Species: Mus musculus
Database: miEAA, miRPathDB GO Biological process mature

microRNAs (1):
- mmu-miR-3078-5p
